ALAD
Homo sapiens, Harmonizome dataset Pathway Commons Protein-Protein Interactions

aminolevulinate dehydratase. The ALAD enzyme is composed of 8 identical subunits and catalyzes the condensation of 2 molecules of delta-aminolevulinate to form porphobilinogen (a precursor of heme, cytochromes and other hemoproteins). ALAD catalyzes the second step in the porphyrin and heme biosynthetic pathway; zinc is essential for enzymatic activity. ALAD enzymatic activity is inhibited by lead and a defect in the ALAD structural gene can cause increased sensitivity to lead poisoning and acute hepatic porphyria. [provided by RefSeq, Jul 2008] (NCBI Entrez Gene Database, 210)

Link: http://www.ncbi.nlm.nih.gov/gene/210
Set type: interacting protein
Association: protein-protein associations from low-throughput or high-throughput protein-protein interaction data
Measurement: association by data aggregation

Genes (370):
AARS1, ABCD1, ACLY, ACOT8, ACTG1, ACTG2, ACTN1, ACTN2, ACTN3, ACTN4, ACTR2, ADK, AFG3L2, AGFG1, AGPAT5, AHCY, AIMP1, ALDH18A1, ALDH1L2, ALDH2, AP1B1, AP2B1, AP3B1, APEH, ARHGAP4,
ARHGEF2, ARHGEF7, ATAD1, ATAD3A, ATAD3C, ATG7, ATL3, ATP1A1, ATP1A2, ATP1A3, ATP1A4, ATP2A1, ATP2A2, ATP2A3, ATP2B1, ATP2B2, ATP2B3, ATP2B4, ATP4A, ATP5F1B, ATP6V1A, ATP6V1B2, ATP6V1H, ATXN10, BABAM2,
BAG6, BUB3, BZW2, CAMK2D, CAND1, CANX, CAP1, CAPN2, CAPZA1, CARD9, CARS1, CAT, CCT2, CCT3, CCT5, CCT6A, CCT7, CCT8, CDC37, CHI3L1, CKAP4, CLGN, CLTC, CNOT10, CNOT11,
CNOT3, COLGALT1, COPA, COPB1, COPB2, COPE, COPG1, COPG2, CORO7, CPSF6, CPT1A, CSDE1, CSE1L, CSTF3, CTPS1, CTPS2, CUL4A, CUL4B, CYFIP1, CYFIP2, CYRIA, CYRIB, DARS1, DBNL, DCTN2,
DDB1, DDOST, DHCR24, DHCR7, DHX15, DHX9, DLST, DNAJA1, DNAJA2, DNAJC9, DNM1, DNM1L, DNM2, DNM3, DOCK8, DPYSL2, DYNC1I2, DYNC1LI2, EEF1D, EEF1G, EEF2, EFTUD2, EIF3B, EIF3D, EIF3F,
EIF3H, EIF4A1, EIF4A2, EIF4G1, EIF4G3, ELMO2, ERGIC3, ERLIN1, ERLIN2, ESYT1, ESYT2, EXOC5, FAF2, FAR1, FASN, FDFT1, FKBP8, GALK1, GARS1, GART, GFPT1, GFPT2, GMPS, GNA12, GNA13,
GNAI2, GNAI3, GNAL, GNAO1, GNAS, GNAT3, GON7, GPN1, GRK2, GRK3, HADHA, HADHB, HARS1, HAT1, HEATR3, HNRNPD, HNRNPH1, HNRNPM, HNRNPR, HSP90AA1, HSP90AA2P, HSP90AA4P, HSP90AB1, HSP90AB2P, HSP90AB4P,
HSP90B1, HSPA9, HSPBP1, HSPD1, IARS1, IDH1, IDH2, IKBIP, IKBKB, IKBKG, ILKAP, IMMT, IMPDH2, IPO5, IPO7, IPO8, IPO9, ITGB2, KARS1, KCTD12, KHSRP, KIF5A, KIF5B, KIF5C, KLC1,
KPNB1, KTN1, LANCL1, LAP3, LARS1, LCP1, LMAN2, LPCAT1, LPCAT2, LPP, LRPPRC, LRRC8C, M6PR, MAPK1, MARS1, MCM2, MCM4, MCM6, MOGS, MSH2, MTA2, MYH9, MYO1E, MYO1F, NCAPG,
NCKAP1L, NCSTN, NDUFS1, NEK9, NIBAN1, NOMO1, NONO, NRDC, NSF, NUCLEOLIN, OGDH, OGDHL, OGT, OLA1, OPLAH, OTULINL, P3H1, PABPC1, PABPC3, PABPC4, PAICS, PCBP1, PCBP2, PDCD6IP, PDHA1,
PDHB, PDIA6, PFKL, PFKP, PHGDH, PLAA, PLIN3, PLOD1, PLS1, PLS3, POLD1, PPA2, PPME1, PPP1CA, PPP1CB, PPP1CC, PPP2CB, PPP2R2A, PPT1, PRKACA, PRKACB, PRKAG1, PRKCD, PRKDC, PRMT1,
PRMT5, PRR4, PSMC3, PSMC4, PSMC5, PSMC6, PSMD1, PSMD11, PSMD12, PSMD13, PSMD14, PSMD2, PSMD3, PSMD6, PSMD7, PTK2B, QARS, RARS1, RBBP4, RNH1, RNPEP, RPLP0, RPRD1B, RPS6KA1, RPS6KA2,
RPS6KA3, RRM1, SART3, SCAMP3, SCCPDH, SCFD2, SCYL1, SDHA, SEC23B, SEC63, SERPINB8, SERPINH1, SF3A1, SFXN3, SH3BP1, SLC1A5, SLC25A12, SLC25A13, SLC25A24, SLC3A2, SLC7A5, SMARCB1, SQOR, SRPRA, STAT3,
STXBP2, SUN2, SURF2, SURF4, SYNCRIP, TARS1, TECR, TIMM50, TMPO, TNPO1, TNPO2, TOM1L1, TPP1, TRAP1, TRIM28, TRIP13, TUBAL3, TUBB1, TUBB3, TUBB4A, TUBB8, TUFM, UBA1, UBA7, UBC,
UBD, UBE3C, UQCRC2, USP15, VARS1, VCP, VDAC2, VPS35, WASHC5, WDR4, WDR77, XPO1, XPO4, XPO7, XPOT, XRCC4, XRCC5, XRCC6, ZMPSTE24, ZWILCH
